Organism: Pseudomonas aeruginosa PAO1
Source: Gene Ontology annotations
Aspect: molecular function
Evidence codes: IEA electronic annotation

Genes annotated directly (1):
- aroB (3-dehydroquinate synthase): enables, IEA

Further genes annotated to more specific terms (2):
thrC, aroC

GO term: carbon-oxygen lyase activity, acting on phosphates
Catalysis of the cleavage of a carbon-oxygen bond by elimination of a phosphate.
Identifier: GO:0016838
Parent terms: is a carbon-oxygen lyase activity
Child terms with annotated genes: 3-dehydroquinate synthase activity (1); chorismate synthase activity (1); threonine synthase activity (1)
